large nasal septum
Mus musculus, Mouse Genome Informatics, Mammalian Phenotype annotations of single-gene genotypes

increased size of the dividing wall that runs down the midline of the nose, separating the nasal cavity into the two nostrils

Identifier: MP:0030204
Synonyms: enlarged nasal septum; increased nasal septum size
Parent terms: is a abnormal nasal septum morphology
Child terms with annotated genes: thick nasal septum (3)

Genes whose perturbation gives this phenotype (2):
- Eya1 (EYA transcriptional coactivator and phosphatase 1): Eya1<tm1Rilm>/Eya1<tm1Rilm> PMID:10471511
- Tmem107 (transmembrane protein 107): Tmem107<tm1Lex>/Tmem107<tm1Lex> PMID:28954202

Further genes annotated to more specific terms (2):
Fgfr2, Gli3
